Organism: Homo sapiens
Source: miEAA, NPInter mature

microRNAs (40):
hsa-miR-1244, hsa-miR-126-3p, hsa-miR-142-3p, hsa-miR-146a-3p, hsa-miR-146b-3p, hsa-miR-16-2-3p, hsa-miR-181a-3p, hsa-miR-181b-5p, hsa-miR-181c-3p, hsa-miR-181d-5p, hsa-miR-195-3p, hsa-miR-299-3p, hsa-miR-29a-3p, hsa-miR-29b-1-5p, hsa-miR-302c-3p, hsa-miR-3133, hsa-miR-3143, hsa-miR-3163, hsa-miR-323a-3p, hsa-miR-335-3p, hsa-miR-374a-3p, hsa-miR-374b-3p, hsa-miR-4262, hsa-miR-543, hsa-miR-548a-5p,
hsa-miR-548b-3p, hsa-miR-548c-3p, hsa-miR-548d-3p, hsa-miR-548h-5p, hsa-miR-548i, hsa-miR-548j-5p, hsa-miR-548k, hsa-miR-548l, hsa-miR-548n, hsa-miR-548w, hsa-miR-559, hsa-miR-589-3p, hsa-miR-595, hsa-miR-641, hsa-miR-665

microRNA set: FPR2
